vestibular receptor cell morphogenesis
Rattus norvegicus, Gene Ontology annotations

Any process that alters the size or shape of a vestibular receptor cell.

Identifier: GO:0060116
Synonyms: vestibular hair cell morphogenesis
Parent terms: is a embryonic morphogenesis; is a cell morphogenesis involved in neuron differentiation; part of inner ear morphogenesis; part of vestibular receptor cell development
Child terms with annotated genes: vestibular receptor cell stereocilium organization (1)
Aspect: biological process
Evidence codes: ISO sequence orthology

Genes annotated directly (1):
- Ptprq (protein tyrosine phosphatase, receptor type, Q): acts upstream of or within, ISO

Further genes annotated to more specific terms (1):
Pls1
